Disease: autosomal recessive nonsyndromic deafness 42
Species: Homo sapiens
Database: Rat Genome Database disease ontology annotations
Description: An autosomal recessive nonsyndromic deafness that has material basis in mutation in the ILDR1 gene on chromosome 3q13.
Identifier: DOID:0110500
Synonyms: autosomal recessive deafness 42; AUTOSOMAL RECESSIVE NONSYNDROMIC HEARING LOSS 42; DFNB42; ILDR1-RELATED CONDITION
Parent terms: is a autosomal recessive nonsyndromic deafness
Evidence codes: EXP inferred from experiment; IAGP association of genotype and phenotype; ISS sequence or structural similarity

Genes annotated directly (1):
- ILDR1 (immunoglobulin like domain containing receptor 1): EXP from CTD; IAGP from ClinVar; IAGP from OMIM; 7 more
